GO term: neutral L-amino acid transmembrane transporter activity
Species: Xenopus tropicalis
Database: Gene Ontology annotations
Description: Enables the transfer of neutral L-amino acids from one side of a membrane to the other. Neutral amino acids have side chains with no charge at pH 7.3.
Identifier: GO:0015175
Synonyms: neutral amino acid transmembrane transporter activity
Parent terms: is a amino acid transmembrane transporter activity
Child terms with annotated genes: beta-alanine transmembrane transporter activity (2); neutral L-amino acid:sodium symporter activity (2); L-asparagine transmembrane transporter activity (2); L-glutamine transmembrane transporter activity (6); glycine transmembrane transporter activity (5); L-isoleucine transmembrane transporter activity (1); L-leucine transmembrane transporter activity (1); L-proline transmembrane transporter activity (3); L-threonine transmembrane transporter activity (1); alanine transmembrane transporter activity (6); L-cysteine transmembrane transporter activity (2)
Aspect: molecular function
Evidence codes: IBA biological aspect of ancestor; IEA electronic annotation; ISS sequence or structural similarity

Genes annotated directly (2):
- slc38a2 (solute carrier family 38 member 2): enables, ISS
- slc1a4 (solute carrier family 1 (glutamate/neutral amino acid transporter), member 4): enables, IEA

Genes annotated directly: enables, IBA (15):
LOC100496215, LOC100496635, LOC101735172, slc1a2, slc1a3, slc1a5, slc1a6, slc1a7, slc43a1, slc43a2, slc6a19, slc7a10, slc7a5, slc7a8, slc7a9

Further genes annotated to more specific terms (15):
- mfsd12 (major facilitator superfamily domain containing 12)
- slc1a1 (solute carrier family 1 (neuronal/epithelial high affinity glutamate transporter, system Xag), member 1)
- slc25a38 (solute carrier family 25 member 38)
- slc32a1 (solute carrier family 32 member 1)
- slc36a1 (solute carrier family 36 (proton/amino acid symporter), member 1)
- slc36a4 (solute carrier family 36 (proton/amino acid symporter), member 4)
- slc38a1 (solute carrier family 38 member 1)
- slc38a3 (solute carrier family 38 member 3)
- slc38a5 (solute carrier family 38 member 5)
- slc38a6 (solute carrier family 38 member 6)
- slc38a7 (solute carrier family 38 member 7)
- slc6a14 (solute carrier family 6 member 14, gene 1)
- slc6a14.2 (solute carrier family 6 member 14, gene 2)
- slc6a20 (solute carrier family 6 (proline IMINO transporter), member 20)
- slc6a5 (solute carrier family 6 member 5)
